Organism: Homo sapiens
Source: Enrichr library Rummagene transcription factors
Set type: gene sets mined from supplementary tables of open-access papers
Resource: https://rummagene.com/

Genes (87):
- SPEN (spen family transcriptional repressor)
- BORCS8-MEF2B (BORCS8-MEF2B readthrough)
- ZFP36L1 (ZFP36 like 1 zinc finger CCCH-type)
- BTG2 (BTG anti-proliferation factor 2)
- NOTCH1 (notch receptor 1)
- SIN3A (SIN3 transcription regulator family member A)
- H1-2 (H1.2 linker histone, cluster member)
- CD22 (CD22 molecule)
- CDKN2B (cyclin dependent kinase inhibitor 2B)
- CREBBP (CREB binding lysine acetyltransferase)
- ADGRL3 (adhesion G protein-coupled receptor L3)
- FBXO11 (F-box protein 11)
- HVCN1 (hydrogen voltage gated channel 1)
- SOCS1 (suppressor of cytokine signaling 1)
- BCL10 (BCL10 immune signaling adaptor)
- MEF2B (myocyte enhancer factor 2B)
- MYD88 (MYD88 innate immune signal transduction adaptor)
- NOTCH2 (notch receptor 2)
- TAF1L (TATA-box binding protein associated factor 1 like)
- PIM2 (Pim-2 proto-oncogene, serine/threonine kinase)
- OSGIN1 (oxidative stress induced growth inhibitor 1)
- FAS (Fas cell surface death receptor)
- DAZAP1 (DAZ associated protein 1)
- MPEG1 (macrophage expressed 1)
- RB1 (RB transcriptional corepressor 1)
- TET2 (tet methylcytosine dioxygenase 2)
- GNA13 (G protein subunit alpha 13)
- TNFAIP3 (TNF alpha induced protein 3)
- BCL2 (BCL2 apoptosis regulator)
- KLHL6 (kelch like family member 6)
- SMARCA4 (SWI/SNF related BAF chromatin remodeling complex subunit ATPase 4)
- UBR5 (ubiquitin protein ligase E3 component n-recognin 5)
- IL4R (interleukin 4 receptor)
- GNAI2 (G protein subunit alpha i2)
- STAT6 (signal transducer and activator of transcription 6)
- FAT4 (FAT atypical cadherin 4)
- IGLL5 (immunoglobulin lambda like polypeptide 5)
- ZC3H12A (zinc finger CCCH-type containing 12A)
- CDC50A (cell division cycle 50 P4-ATPase accessory subunit A)
- KMT2D (lysine methyltransferase 2D)
- BIRC6 (baculoviral IAP repeat containing 6)
- BCL7A (BAF chromatin remodeling complex subunit BCL7A)
- CD79B (CD79b molecule)
- IRF4 (interferon regulatory factor 4)
- ARID1A (AT-rich interaction domain 1A)
- ID3 (inhibitor of DNA binding 3)
- CCND1 (cyclin D1)
- NFKBIE (NFKB inhibitor epsilon)
- PIM1 (Pim-1 proto-oncogene, serine/threonine kinase)
- ATM (ATM serine/threonine kinase)
- KMT2C (lysine methyltransferase 2C)
- CARD11 (caspase recruitment domain family member 11)
- EBF1 (EBF transcription factor 1)
- TP53 (tumor protein p53)
- FOXO1 (forkhead box O1)
- NFKBIZ (NFKB inhibitor zeta)
- TMSB4X (thymosin beta 4 X-linked)
- GRHPR (glyoxylate and hydroxypyruvate reductase)
- RFX7 (regulatory factor X7)
- JUNB (JunB proto-oncogene, AP-1 transcription factor subunit)
- ZNF608 (zinc finger protein 608)
- CXCR4 (C-X-C motif chemokine receptor 4)
- B2M (beta-2-microglobulin)
- SGK1 (serum/glucocorticoid regulated kinase 1)
- DDX3X (DEAD-box helicase 3 X-linked)
- NFKB1 (nuclear factor kappa B subunit 1)
- BCL6 (BCL6 transcription repressor)
- EP300 (EP300 lysine acetyltransferase)
- CIITA (class II major histocompatibility complex transactivator)
- HMCN1 (hemicentin 1)
- CDKN2A (cyclin dependent kinase inhibitor 2A)
- IGLL1 (immunoglobulin lambda like polypeptide 1)
- TBL1XR1 (TBL1X/Y related 1)
- ETV6 (ETS variant transcription factor 6)
- S1PR2 (sphingosine-1-phosphate receptor 2)
- RHOA (ras homolog family member A)
- IRF8 (interferon regulatory factor 8)
- TAF1 (TATA-box binding protein associated factor 1)
- POU2F2 (POU class 2 homeobox 2)
- EZH2 (enhancer of zeste 2 polycomb repressive complex 2 subunit)
- LCOR (ligand dependent nuclear receptor corepressor)
- CCND3 (cyclin D3)
- XPO1 (exportin 1)
- MS4A1 (membrane spanning 4-domains A1)
- H1-4 (H1.4 linker histone, cluster member)
- ETS1 (ETS proto-oncogene 1, transcription factor)
- TNFRSF14 (TNF receptor superfamily member 14)

Gene set: PMC9242832-br-57-2-164-supple2.xlsx-S4-rrDLBCL Cohort Pearson Correlation Similarity Matrix And Pearson Correlation Significance Aligned To Display TP53 TP53
Study: PMC9242832
